abnormal circadian regulation of systemic arterial blood pressure
Rattus norvegicus, Rat Genome Database, Mammalian Phenotype annotations

any anomaly in the process in which an organism modulates its blood pressure at different values with a regularity of approximately 24 hours

Identifier: MP:0011022
Parent terms: is a abnormal systemic arterial blood pressure regulation

Genes whose perturbation gives this phenotype (5):
- Astn1 (astrotactin 1): PMID:24714719
- Cop1 (COP1, E3 ubiquitin ligase): PMID:24714719
- Tnr (tenascin R): PMID:24714719
- Pappa2 (pappalysin 2): PMID:24714719
- Brinp2 (BMP/retinoic acid inducible neural specific 2): PMID:24714719
